Organism: Homo sapiens
Source: Enrichr library ENCODE TF ChIP-seq 2015
Set type: target genes near binding peaks of a transcription factor in ChIP experiments
Resource: http://genome.ucsc.edu/ENCODE/downloads.html

Genes (1532):
DBI ZBTB17 NSMCE3 HIBADH PLPP6 IMMP1L CALM1 KIF9 CBLL1 TEX10 EIF3I EID1 EMC8 NPHP3-AS1 POLR1F AGL SAR1A CALCRL FAM185A COPS2 ESCO2 NDUFA1 FRG1 UBE4A LOC388152
C1R LOC442421 TERF2IP ACYP1 DEPDC7 C2orf68 MRPL47 SLC25A37 POLR2G SELENOO SAMD9 OSER1 MIER3 INO80B-WBP1 ZNF629 DLG3 ATP5MG NANP FBXL20 TUBA1A KLHL24 FKBP1A TOR1B SPIDR CIAO1
PLPBP UBE2G1 KITLG RPAP2 STEEP1 FKBP4 ARIH2 CTNS TMED7 SEMA4F WDR43 SPIN3 LSM6 RNF166 MIR23A MZT2B MCFD2 CDC42SE2 ZNF212 PTAR1 EFNA4 SRSF6 TOR3A MFAP3 COA6
RNF185 COG8 ZNF222 MINDY1 ECSIT TMX4 ACER2 ULK1 SPIN2B TOMM7 LRCH3 NDOR1 RBM19 C3 GK5 APC KBTBD3 HEATR1 AK1 TAF1A FAM3C CFAP251 ABHD6 WDR83 MRPS12
SAT2 KDELR2 EPOP PTGES MT1L MIR3928 NICOL1 TMX3 CBY1 SPAG16 ZNF17 PES1 DDX6 STAG3L2 GTPBP10 PSMD6 PSPC1 GLIPR1 ZNF25 RPL39L NUDT16 OLA1 SORD KAT2B SV2A
LOC100507053 SLC7A8 SNRPE AASDH MRPL21 TRMT112 PEX19 PYGL CALHM5 DNAJC24 FAM27B DDX27 POLR1H CAMTA2 UBE2Z FAM120AOS AFF4 SIX1 GPN3 NUFIP1 ATAD1 CST3 NDUFB10 LEKR1 LGR4
LPCAT3 KANSL2 CHST11 MYO5A CREB3L1 TIMM23 CLCN3 CCDC86 PIGL VTA1 IMPACT ATP1A1 SLC49A4 ERCC3 LOC646851 THRAP3 TLE4 PPIB ZCRB1 RIN3 ZNF281 ZNF271P XRN1 MRPL30 C15orf40
GON7 LDAF1 SEC23IP NOA1 SHMT1 RFC5 TMED9 CHERP MED31 TRAPPC5 PPP6C FAM220A RPUSD3 ASCC2 DRG1 TIMM8B SNX24 CEP104 TECPR2 PPIE COASY PCCA IRAK1BP1 HAUS1 LOC100287765
EIF3K KAT7 SLC35B3 KDM5B PIGT REL-DT MRPL37 CYB5B TSPAN10 KMT5A AARS2 ADAMTS4 GCLM RPUSD2 ZNF211 ERICH1 SRFBP1 OGT PCLAF FAM43A RTRAF TRAPPC11 RHOBTB3 ZSCAN12 NAA40
SKP2 NOP58 RPUSD4 BLOC1S5 CTSC COX4I1 SMIM7 STEAP2 TRIT1 HMGN5 RRAGB TPCN2 COG6 NRDE2 MIMS1 FAM24B MEA1 NDUFA9 BCS1L FPR1 METTL18 MMACHC PSMD9 UAP1 CNEP1R1
SOCS4 EXOC1 SKIC3 PHOSPHO2 INTS1 TJAP1 MED1 PBK ASL GTF2A2 GLRX3 FRAT2 ANKRD26 KLF4 ACAT1 SNX3 WDR20 LINC01547 UTP14A CEBPZ FAM24B-CUZD1 PPHLN1 MNT SLC38A10 SUPT20H
KLHL20 LRRCC1 TCEANC VDAC3 TIAL1 CFAP263 SMARCD1 HIKESHI SDHA PCGF6 DDHD2 RNASEH2A NPRL3 KLHL18 TMEM234 PPP1R12B LOC554206 MDM4 LOC283481 LOC145783 TMEM62 ISCU CC2D2A UBXN7 PSMC1
TRMT1 ABHD10 SLC25A16 MAN2B2 NRG2 PEX11G TP53TG1 SLC12A6 PCLO SKIDA1 INTS8 TBC1D20 DDX47 DYNC1LI1 TMEM115 MTO1 CEP131 ECH1 SAMHD1 ARSJ LOC100131564 CRADD MTIF2 PLAAT3 UBE3D
POLR1C TMEM214 UGGT1 EIF4EBP2 GON4L ALDH9A1 SRPX2 TMEM106B HPS3 CCS ATP5MK BCAT2 FAM219A EGF CCT6A3P ATP6V1H ATF6B CCDC93 ARHGAP18 COPS9 MSH6 LGALS3BP XPNPEP1 KRR1 GTF2H5
TTF1 MPI TPM4 ZSWIM1 BCL2L2 PIGG MTHFSD ZNF622 NFKB1 DHDDS CPEB3 VPS25 DRC4 CENPK SNRNP40 HMGXB4 PARP14 MED11 BDKRB1 RNU4ATAC DTD2 SLC25A46 TBC1D15 TM7SF3 TRMT6
LOC283922 TERF2 CCDC74B RARS2 ZNF324B FCF1 SF3B5 MAGT1 FECH CFAP141 GPR63 ZCCHC9 FPGT-TNNI3K ZNF619 SLC27A3 CPAP PSMA4 TMEM177 TMEM260 MAGEH1 SELENOS COL4A5 MMUT UQCRFS1 MRPS9
MRPS17 TM2D3 FEM1B LINC00472 THSD1P1 BTG2 SLC25A30 PTRH2 ALG6 TTC1 IFT56 ANO8 CASP6 LOC100302640 DCAF12 SYNJ1 TIMM44 ARRDC2 RRN3 MRPL38 MIR4453HG KLHL28 ZBED5 SEC63 MPHOSPH6
BOLA3 TM7SF2 EZR SOX13 THBS1 LOC100130581 PLPP7 FAM234B ZC3H13 ZC4H2 CLGN LOC285540 ZNF517 ARFGEF1 SLIRP RAPGEF3 ATIC TBC1D12 VPS4B RAD54B TENT5B XRCC6 RGS2 STAG3L4 RPP40
TBC1D7 ZNF845 BBS5 SRGAP3 HSD17B10 SNIP1 SMYD3 SKIL ABCC5 BRF2 LOC100506963 TMEM106A GPKOW CC2D1A DRG2 MARCHF5 VRK1 POLR2C MAN2B1 NDUFA12 PRELID2 DHRS7B MOB3C DHDH SLC7A6OS
PRPF18 ZSWIM2 LOC100506994 MRPS31 TCIM NR1H2 MAP3K13 SNAPC1 SRD5A3 FER1L5 CCDC25 BCKDK LOC100131067 ZBED8 TLE3 U2AF1 LOC100272228 COPB1 PIGM HDIP1 GLIS1 ATOX1 EIF2AK1 SSR3 ZNF862
LOC100289178 CCNK FLJ34208 LOC257396 DNAJA2 JPT2 MTERF2 TAF11 EIF3E CEP70 TMEM273 METTL5 SRSF3 VPS53 CSTF3 SMAD6 BBC3 MIR155HG RPS15 ERMP1 TAF13 RUNDC1 UBE2G2 EOLA2 EIF3C
ZNF628 MARS2 C8orf82 HSPA2 CMTR1 TIFA LMBRD1 CPQ ETNK1 ZMAT1 INO80B PEX14 PLCD4 TRMT10C RAET1E ATP7A TOP6BL VAV2 MRPL22 TMEM67 TSC2 PAG1 EAF1 ZNF184 EIF4G3
TMEM126A SMIM11 KXD1 DSTYK TKFC RFC1 COQ5 ANAPC13 DCK ARPC4 ZNF621 AGFG1 RPL23AP7 XPO5 GOLGB1 LOC155060 ALPK1 KIAA1586 TRAPPC2 GPAM ATP5F1E ZKSCAN4 NUSAP1 DDA1 UBXN2B
COX5A DCTN5 WDR31 GPS1 ZSCAN2 UQCRB FRS2 FBL ZFP41 EXOSC7 SNX4 BNIP2 FBXO4 PCYOX1L DNAAF11 EIF2B1 FAM66E EFCAB7 RBM45 CWC15 OPA1 LOC100507250 SIRAL1 MPC1 PEBP1
TMBIM1 FBXO28 ATP5PO SAYSD1 DMRT2 HSDL2 CXorf38 REEP6 MICU1 CUEDC2 ZNF112 ATP6V1E1 AK9 NARF RRS1 HIPK1 MTMR6 FASTKD4 IDUA ACRBP METTL3 INTS12 NLRP1 CCL2 MAP3K7
DLX5 SLC25A53 CDADC1 ZNF451 LOC100505687 STARD3NL CCN4 LSM7 CCDC127 GEMIN2 OTUD3 ZNF510 INTS6L FSD1L ANAPC16 RPAP3 UBA7 MYO9A STEAP3 MYBL2 HACD3 HMGB1 HLA-DRB5 ZNF101 IQCB1
SNRPB MIR2110 POMT1 NARS1 SMIM20 HDAC3 EXOSC3 ALDOC EPB41L5 HARS2 SLC36A1 SDHC CDH18 NINJ1 TCERG1 EIF3CL LRRC47 PMS2P3 ZIC1 FOSB LOC100505894 SOCS1 PWWP2A DDX20 CC2D2B
ZNF92 SMAP1 ZC3HC1 UTP6 MXI1 HACE1 HINT1 ITCH NGDN CYTH4 MIR1181 FAN1 FIG4 FAM222B ETHE1 COA7 ABHD5 SP100 NCBP1 ZNF365 SPRYD4 MIR4707 RNF114 SOX9 MRPS30
AGPS RIOX1 SLC25A12 DYNLT1 METAP2 MAMLD1 PCMT1 FCHSD1 PXT1 RHBDF2 PPA1 TBL1X INTS3 MTERF4 CSTF2 NME6 SDAD1 SPSB1 ZNF417 RAD51C DCTN3 TRIM11 ARMC8 DTNA SPA17
ACOT7 SLC30A9 ZNF773 FGF14-IT1 SFI1 MOCS2 ZNF285 PHOSPHO2-KLHL23 NDUFA7 ZNF224 CPD QKI RTL6 NBPF3 HECW2 CAPZA2 CCDC43 RAB31 ZNF572 POLR3D ACAD10 TMEM101 GGA2 LBH MRPL35
SUCLA2 METTL6 AREL1 GSTK1 MBNL2 ZNF14 NOMO1 ABCB7 TMEM14A LOC100128164 MGC72080 KCNG1 MRPS21 ZNF843 PIP4K2C ERI1 HAUS5 SNAPC3 SLC67A2 RWDD2B ZNF75A SNRNP27 PSMA5 NARS2 OTUD7B
FH ACTR6 NSL1 SLC35F6 NME1-NME2 MSH4 LOC100505715 GEMIN5 TPD52 CCDC32 ZNF180 AAGAB STYXL1 SWAP70 KIF3A CYBRD1 ARL4D MKRN2 CLCN4 RALGAPA1 CTDSPL2 PRPF19 GIT2 DFFA PGPEP1
HNRNPA1L2 ENPP2 TIGD7 VPS33B PPARD NSA2 CCDC184 UTP25 METTL25 PANK3 TREM1 VAC14 RTF2 ZNF707 SOD1 HYCC1 NFKBIA WDR18 SNRPF SLC68A1 ECHS1 CSTPP1 TRAFD1 DBT DNM1P46
SNRK DHRS1 LOC100131234 B4GALT4 GPATCH4 TMEM203 POGLUT1 DDX10 SRP19 SPATA20 ZNF408 DPP7 BLOC1S5-TXNDC5 ZNF155 IFT22 KBTBD8 CYRIB FKTN NPHP1 CLEC16A SIN3B POR PARN PALB2 MRPL52
TMED7-TICAM2 GLYR1 DBF4B FBF1 ACADSB PCED1A ALDH1A3 ZMAT2 BCL2L2-PABPN1 MRTFB SNU13 VSIG10 HTT LOC284751 TIPRL LOC401980 ZKSCAN3 ZNF776 E2F4 NFRKB NSMCE1 KCNE4 WDR53 NDUFS6 AACS
AADAT PCDH18 EFCAB11 ZNF586 EPB41L2 MPP1 C6orf120 NOL8 ABHD3 DNAJB9 TNFRSF1B VMP1 CEP41 TRIM62 UBA3 PTPN9 EPHX1 NDUFAF6 ACTN1 STX18 SAFB2 APOBEC3C MT1F DYNC2I2 UBE2V1
PLEKHF2 NAE1 MRPL45 DNAJC16 FBXW8 DPH5 DGKG AVL9 LOC730101 ARMCX4 WBP1 TPRKB COA4 GUSBP1 AGO1 ALG1 SLC2A8 PJA1 GTF2H1 CNST AP1G1 LUZP1 HELZ CLNS1A ZNF169
PCDHGC3 RIOX2 NAGA PIK3R4 PIGF NUDT1 ZSCAN30 GABARAPL2 ARMCX6 MRM3 MRS2 KDM2A TMCO1 RNF113A CDK5RAP1 SAR1B HLA-DQA1 MAP3K20 LOC100130522 SLFN11 NOL10 KLHL7 SDCBP RPL14 CD274
CHAF1B DNAJC1 TRAM1L1 GET1 MIR4519 VAT1L CCT4 GLIPR2 GRHPR ZNF554 MIR4442 GNPDA2 P4HA2 MRPS14 ZBTB26 GSN FRMD8 CINP RAB3GAP2 DHX30 RSL1D1 TICAM1 TMED3 PROCR WDR76
KIF20B CDC42 MYO3B PGM2 GLMN STRN LIG4 FAHD2B LOX GAK ZNF136 CCSER2 SBNO2 GLOD4 EPHB3 ALS2 TMEM59 LOC100129196 KPNA6 AUH RAB20 DLST YTHDC2 SMG8 AMDHD2
COPS7B ZDHHC4 RNASEK LEO1 SMYD4 XTBD1 CD40 ENKD1 MRPL19 GAR1 PIH1D1 DDB1 BRMS1 FKBP1A-SDCBP2 LARS1 HIC2 N4BP2L2 NUP50 HMBS TUBGCP4 CFAP210 ZNF652 RRP7A SMOX FAM114A2
SDHAF4 PPIF COX7C CSPP1 PEMT AR BBX FUNDC1 MEG3 RNU5E-1 LSM10 LRWD1 MAPK1 LOC100286844 KCNJ2-AS1 IPO8 ZNF273 DDX18 EIF3M ZNF419 DROSHA B3GAT3 RTN1 MOGS ZNF205
ZNF664 ZNF664-FAM101A YTHDC1 PGRMC1 PIGY PDIA6 AGBL2 TXNL1 DHX36 FHIT PI4KA TRIM68 MNAT1 APOOL LOC441242 GPHRA SMOC1 DNAJC30 METTL2A XRRA1 ZNF266 ARL13B ERICH6 SPG21 KIAA1191 TCAIM
KIF2A PDCD7 TANGO6 SEC23A FARSA ERLEC1 SMG1 PIGH PET117 PIBF1 TSC22D4 ZNF22-AS1 PLXNB2 SURF2 PRKAB1 MORN2 APTX NID2 CDKL5 PSMG3-AS1 ALDH18A1 PDSS2 USP39 PCDHB2 MIR155
SLC25A4 NEK2 YJU2 SLC6A6 MINDY3 LOC654342 ZRSR2 ORMDL3 DTYMK SPTLC1 ACP2 BDKRB2 AP1B1 ID4 PRELID3A SPPL2B ATXN7L3B GCC1 LMTK2 TOMM22 ZDHHC3 ZNF107 ZSCAN12P1 SLC35G1 CHRNA5
LOC100131347 TUBD1 NOSIP CARS1 POLQ GPATCH3 NCSTN CAMK1D DXO SFT2D2 RTN4IP1 CSNK1G1 LEMD3 CTNNB1 ABHD18 UMPS PTMA RNASEK-C17orf49 HADH TSLIG3B FBXO43 EGLN3 BBS1 PDZD11 ZNF530
ACTR5 PSMC5 CCDC66 ZNF214 EIF2D MRE11 POLR1E RGS9BP TALDO1 TCTN2 PSMA2 ACSM5 ISG15 RAB9A COMMD2 FAM53C SLC25A40 SS18L1 METTL14 ANKRD13C-DT IL31RA EGFR APBA3 PDE12 RLIM
RIDA EIF4A3 KIF5A BAG4 LOC92249 FSAF1 KDELR3 E2F3 CPT1C ALAS1 NSUN3 PPP1R7 ISCA1 RABL2B BBS10 LOC340544 PI4K2B LOC100289495 NDUFAF1 USP4 GPSM2 SNX9 ZNF696 ARSG RGPD5
CDAN1 MARCKSL1 ITPRIPL2 POLL EPHA4 RPP25L BFAR TMEM87A EDC3 RDM1 TCP11L2 OFD1 NUFIP2 BDNF-AS ACO1 G2E3 INPP5E PEX3 BCRP2 LAMP1 ARHGAP24 PECR ELL3 RANBP6 RHOT2
NSUN6 PPP1R8 FOXRED2 STT3A MMP19 TBCCD1 MYADM RSAD1 HDDC3 TP53BP1 TGS1 RFC3 BCL2L11 FAM204A QRSL1 ZNF627 EDC4 DPH3 POLR2D HNRNPM COPS6 MBIP RBBP9 GPALPP1 ENGASE
RNF11 SLC39A11 ATP5MF-PTCD1 CDR2L NOB1 TENT4B NIF3L1 MRPS35 SRSF9 AGGF1 NAA16 MIS18A YKT6 DISP1 RP1-177G6.2 HSD17B11 ARMCX2 ZBTB43 CLSTN3 ZNF511 DRC9 LOC100507240 C1D NUBPL UFSP2
ATG14 NDUFAF7 SOX4 ZNF436-AS1 MRM2 DLX2 SNURF MAML3 PDZRN3 ZNF286A ESRRA MRPL50 DPH2 WDR70 GPR180 CCDC159 SPRY1 KHSRP LHPP RNU5D-1 SEM1 NOP56 LOC727849 ATP6V0A1 PRPF3
ITGAX TTC31 CCZ1 MIR611 CDPF1 DHRS11 TACO1 RECQL5 DGCR6 PRMT2 ABHD17A GALNT11 HBS1L RND1 RAB7A SNRPB2 PLBD2 TMEM161B DYNC2H1 SGTA MTPN ATG5 AARSD1 ARCN1 MAGOHB
PLEKHM3 COL13A1 IP6K2 RB1CC1 MYORG ZNF329 TYSND1 COPS5 ENTREP3 SMG5 MANBA ARNT GALT SLC11A2 SRSF1 POLG LIPT1 PTEN RFXAP NOP2 POLE MIEF1 NDFIP1 MOXD1 MLF1
NME1 LOC729234 GGCX SLC39A10 RNF169 MCUR1 MCCC1 TMEM135 LDAH DPH7 KBTBD6 WDCP MGC16275 SPATA7 CCDC117 ORC5 MED18 EEF1B2 NOC3L YIPF5 PSAP PACRGL TAB1 COX6B1 HIF1AN
MTRR DKK1 CCDC171 SMIM8 NDUFB8 MX1 OAT PDIA4 FLJ30679 SYTL3 PER1 COMMD1 ZFYVE1 TRNAU1AP LOC100507032 CDCA5 RADX EIF5B ZNF593 NEK9 TRMT2A GLI4 ACP6 L3MBTL2 PTGR2
SEPTIN7P2 NUS1 CETN3 MRPL55 TIMM29 PM20D2 MFN1 NR4A3 PCYOX1 FAHD2A RWDD2A RUFY3 FPGT IL11 APBB3 TCEA1 TRAPPC2L NUAK2 WDR48 OCRL DCDC1 ZNF431 OSTM1 CCDC152 GGT7
BEX4 PRMT7 STK38 KCNN3 MPV17L2 EFR3A PMPCB SNHG32 ZNF26 UBL5 MRPS15 C7orf25 SLC25A44 ZNF771 EBLN3P LRRIQ3 MOCOS ZNF12 ANKRD34A ASCC3 TSEN2 TMEM185B MUL1 PSMD3 TOP3B
ZNF780B UBE2V2 NAGPA GLMP DCP1A CH25H MKNK1 GNAS-AS1 STAG3L1 TRIM16L TUBB2A ZNF282 MON1B PLXNB3 LOC440288 ADAT1 ATP5MF GTF2H2 EXOC4 ULBP3 UEVLD NUF2 AKR1A1 IFFO1 PLRG1
RIPK2 LOC399815 ARPP19 LENEP PARPBP ZSCAN21 ZNF202 ACADS RPAP1 LUZP6 DHX37 DDX19B NUDT9 ZBTB49 ARFIP1 SNX11 PPP5C MRPL9 ZNF765 COMMD4 EIF2AK2 LOC253039 FKBP15 DNAJA1 LIN7C
ZNF10 DOK1 KARS1 OSBPL8 FADS1 LOC344595 AIP ELOVL6 NELFCD TRIM4 PAX3 SYNPO2 HMGN4 KLLN THAP5 IGHMBP2 ZFYVE27 C9orf78 RABGGTA ERGIC3 CCDC61 LOC728613 GNPAT EXOC2 PAFAH2
LDLR AMACR RNF168 ZNF317 ETFA PLEKHH2

Gene set: POLR2AphosphoS5 U-87 MG hg19
